Gene list: PARP12 human tf ARCHS4 coexpression
Species: Homo sapiens
Database: Enrichr library ARCHS4 TFs Coexp
Set type: genes whose expression correlates most with the named gene across public RNA-seq samples
Resource: http://amp.pharm.mssm.edu/archs4

Genes (299):
ABCA7, ABCD1, ACSL1, ADAM8, ADAR, ADCY7, ADGRE2, ADGRE5, AKNA, ALOX5, ANXA11, AOAH, AP5B1, APOBEC3A, APOL3, APOL6, AQP9, ARAP1, ARHGAP25, ARHGAP27, ARHGAP30, ARHGAP4, ARHGAP45, ARHGAP9, ARHGEF1,
ARRB2, ARSA, BATF2, BCL3, BTN3A1, BTN3A3, C19orf38, CASP1, CASP4, CASP5, CCDC88B, CCR1, CCR5, CD274, CD4, CD40, CD53, CD68, CDC42SE1, CEBPB, CHST15, CIMAP1B, CLEC4E, CMPK2, CMTR1,
CSF2RB, CSK, CTDSP1, CTSS, CTSZ, CXCL10, CXCL11, CYBA, CYBB, CYBC1, CYTH1, CYTH4, DDX60, DDX60L, DEF6, DHX58, DOCK2, DOCK8, DOK3, DPEP2, DTX3L, EFHD2, EHBP1L1, EHD1, EMILIN2,
EPSTI1, EVI2B, FCGR2B, FCGR3A, FCGRT, FERMT3, FFAR2, FGD3, FGL2, FGR, FMNL1, GBP1, GBP2, GBP4, GBP5, GIMAP8, GMIP, GNAI2, GPSM3, GRAMD1A, GRK2, GRN, GSDMD, HAPLN3, HCK,
HCLS1, HERC5, HERC6, HK3, HLA-A, HLA-B, HLA-C, HLA-DRB1, HLA-E, ICAM1, IDO1, IFI16, IFI30, IFI35, IFI44, IFI44L, IFI6, IFIH1, IFIT1, IFIT2, IFIT3, IL10RA, IL15RA, IL17RA, IL1RN,
IL27, IL4R, IRF1, IRF2, IRF5, IRF7, IRF9, ISG15, ISG20, ITGAX, ITGB2, KCNQ1, KIAA0040, KLF13, LAP3, LAPTM5, LCP2, LGALS9, LILRA6, LILRB1, LILRB2, LILRB3, LILRB4, LITAF, LRCH4,
LRP10, LRRC25, LY6E, LYN, MAN2B1, MAP3K11, MAPKAPK2, MCL1, MED15, MGAT1, MLKL, MLLT6, MPEG1, MVP, MX1, MX2, MYD88, MYO1F, MYO1G, MYO9B, N4BP1, NADK, NBEAL2, NCF1, NCF1B,
NCF1C, NCF2, NCKAP1L, NFAM1, NFKB1, NFKB2, NINJ1, NLRC5, NOD2, NPL, OAS1, OAS2, OAS3, OASL, OGFR, OSCAR, PARP10, PARP14, PARP9, PARVG, PIK3AP1, PIK3CD, PIK3R5, PILRA, PIM3,
PLCB2, PLEKHO1, PLEKHO2, PML, PPM1M, PPP1R18, PRKCD, PRKD2, PSTPIP1, PTPRJ, R3HDM4, RAB43, RAPGEF1, RASAL3, RASGRP2, RASSF5, RELB, RHBDF2, RHOG, RIGI, RIPK1, RIPK3, RNF149, RNF166, RNF19B,
RNPEPL1, RPS6KA1, RSAD2, SAMD9, SAMD9L, SAMHD1, SBNO2, SECTM1, SH3BP1, SH3BP2, SHFL, SIGLEC1, SIGLEC14, SIGLEC9, SIPA1, SLAMF7, SLC15A3, SLC2A6, SLC31A2, SMAP2, SOCS3, SP110, SPI1, SQOR, STARD5,
STAT1, STAT2, STAT6, STK40, STX11, STXBP2, SUN2, TAP1, TAP2, TBC1D10C, TCIRG1, TDRD7, TEP1, TGFB1, THEMIS2, TICAM1, TLR2, TLR4, TLR8, TMC6, TMEM140, TNFAIP2, TNFRSF14, TNFRSF1B, TNFSF10,
TNFSF13, TNIP1, TRAF1, TRANK1, TRAPPC14, TRIM21, TRIM22, TRIM25, TYMP, TYROBP, UBA7, UNC13D, UNC93B1, USP18, VASP, VAV1, VSIR, WAS, WIPF1, XAF1, XPO6, ZBTB7B, ZC3H12A, ZNFX1
